# GO0071141 smad protein complex

Organism: Homo sapiens
Source: miEAA, miRWalk GO mature

microRNAs (46):
- hsa-miR-483-3p
- hsa-miR-301a-3p
- hsa-let-7e
- hsa-let-7c-5p
- hsa-miR-370-3p
- hsa-miR-760
- hsa-miR-34c-5p
- hsa-miR-146a-5p
- hsa-miR-155-5p
- hsa-miR-200a-3p
- hsa-miR-19a-3p
- hsa-miR-193b-3p
- hsa-miR-185-5p
- hsa-miR-17-5p
- hsa-miR-324-5p
- hsa-let-7a-5p
- hsa-miR-34b-3p
- hsa-miR-92a-3p
- hsa-miR-652-3p
- hsa-let-7g
- hsa-miR-224-5p
- hsa-let-7c
- hsa-miR-19b-3p
- hsa-let-7b
- hsa-miR-204-5p
- hsa-miR-98-5p
- hsa-let-7d-5p
- hsa-miR-182-5p
- hsa-miR-186-5p
- hsa-miR-125b-5p
- hsa-miR-18a-5p
- hsa-miR-34a-5p
- hsa-let-7e-5p
- hsa-let-7f-5p
- hsa-miR-484
- hsa-miR-20a-5p
- hsa-miR-200b-3p
- hsa-miR-26a-5p
- hsa-miR-199a-5p
- hsa-miR-335-5p
- hsa-let-7b-5p
- hsa-miR-130a-3p
- hsa-miR-454-3p
- hsa-miR-93-5p
- hsa-miR-130b-3p
- hsa-let-7g-5p
